Set: MP_ABNORMAL_STOMACH_ENTEROENDOCRINE_CELL_MORPHOLOGY
Species: Mus musculus
Database: MSigDB 2026.2.Mm, Mammalian Phenotype Ontology
Description: any structural anomaly of the various hormone- or neurotransmitter-secreting cells present throughout the mucosa of the stomach
Exact source: MP:0010803

Members (5):
- Atp4a (ATPase, H+/K+ exchanging, gastric, alpha polypeptide)
- Pdx1 (pancreatic and duodenal homeobox 1)
- Agr2 (anterior gradient 2)
- Nkx6-3 (NK6 homeobox 3)
- Cckbr (cholecystokinin B receptor)
